Organism: Mus musculus
Source: Rat Genome Database disease ontology annotations
Evidence codes: IDA direct assay; IEP expression pattern; IMP mutant phenotype; ISO sequence orthology

Genes annotated directly (5):
- Crlf2 (cytokine receptor-like factor 2): treatment, IEP PMID:38593508
- Clec7a (C-type lectin domain family 7, member a): IEP PMID:26963514 | treatment, IMP PMID:26963514
- Trem1 (triggering receptor expressed on myeloid cells 1): IEP PMID:26963514; ISO PMID:26963514 | treatment, IDA PMID:26963514
- Tlr4 (toll-like receptor 4): IMP PMID:20617171
- Tslp (thymic stromal lymphopoietin): disease progression, IMP PMID:29550278; IMP PMID:30853520 | treatment, IEP PMID:38593508

Disease: Fungal Keratitis
Fungal infection of the cornea which can follow from an injury or from wearing contact lenses. It usually develops very quickly, and if left untreated, can cause blindness.
Identifier: DOID:9004055
Synonyms: fungal infection of cornea; keratomycosis; mycotic keratitis
Parent terms: is a keratitis; is a Fungal Eye Infections
